# respiratory growth: absent (glycerol)

Organism: Candida albicans SC5314
Source: Candida Genome Database phenotype annotations

Genes whose perturbation gives this phenotype (14):
- MNE1: null, homozygous diploid, classical genetics, nonfermentable carbon source PMID:31239372
- GOA1 (Goa1p): null, homozygous diploid, classical genetics, nonfermentable carbon source PMID:31239372
- QCE1: null, homozygous diploid, classical genetics, nonfermentable carbon source PMID:31239372
- PET111: null, homozygous diploid, classical genetics, nonfermentable carbon source PMID:31239372
- COQ3 (hexaprenyldihydroxybenzoate methyltransferase): null, homozygous diploid, classical genetics PMID:26325183
- NUO4: null, homozygous diploid, classical genetics, nonfermentable carbon source PMID:31239372
- NUE1: null, homozygous diploid, classical genetics, nonfermentable carbon source PMID:31239372
- CAALFM_C203450WA (uncharacterized protein): null, homozygous diploid, systematic mutation set PMID:20141603
- COE2: null, homozygous diploid, classical genetics, nonfermentable carbon source PMID:31239372
- NUO3: null, homozygous diploid, classical genetics, nonfermentable carbon source PMID:31239372
- EMF1: null, homozygous diploid, classical genetics, nonfermentable carbon source PMID:31239372
- AEP1: null, homozygous diploid, classical genetics, nonfermentable carbon source PMID:31239372
- NUE2: null, homozygous diploid, classical genetics, nonfermentable carbon source PMID:31239372
- COE1: null, homozygous diploid, classical genetics, nonfermentable carbon source PMID:31239372

Parent terms: is a respiratory growth: absent
